spermatogenic failure 19
Xenopus laevis, Alliance of Genome Resources disease annotations

A spermatogenic failure that is characterized by autosomal recessive inheritance of sperm flagellar morphological abnormalities that has material basis in mutation in the CFAP43 gene on chromosome 10q25.

Identifier: DOID:0070170
Synonyms: SPGF19
Parent terms: is a autosomal recessive disease; is a spermatogenic failure
Evidence codes: IEA electronic annotation

Associated genes (1):
- cfap43.L (cilia and flagella associated protein 43 L homeolog): implicated via orthology, IEA based on CFAP43 (Hsa)
